microRNA set: Wounds and Injuries
Species: Homo sapiens
Database: miEAA, miRWalk Diseases mature

microRNAs (26):
- hsa-miR-1-3p
- hsa-miR-107
- hsa-miR-124-3p
- hsa-miR-126-3p
- hsa-miR-132-3p
- hsa-miR-145-5p
- hsa-miR-146a-5p
- hsa-miR-155-5p
- hsa-miR-16-1-3p
- hsa-miR-196a-5p
- hsa-miR-200a-3p
- hsa-miR-205-5p
- hsa-miR-21-5p
- hsa-miR-214-3p
- hsa-miR-221-3p
- hsa-miR-224-5p
- hsa-miR-24-3p
- hsa-miR-27a-3p
- hsa-miR-27b-3p
- hsa-miR-296-5p
- hsa-miR-320a-3p
- hsa-miR-335-5p
- hsa-miR-424-5p
- hsa-miR-491-5p
- hsa-miR-9-5p
- hsa-miR-93-5p
